# PD015212

Organism: Homo sapiens
Source: Probes & Drugs

Targets (14):
- NFO: biochemical pActivity 4.95
- USP2 (ubiquitin specific peptidase 2): biochemical pActivity 4.63
- FTL (ferritin light chain): biochemical pActivity 4.85
- BLM (BLM RecQ like helicase): biochemical pActivity 4.6
- RECQL (RecQ like helicase): biochemical pActivity 5.0
- HSD17B10 (hydroxysteroid 17-beta dehydrogenase 10): biochemical pActivity 4.4
- GMNN (geminin DNA replication inhibitor): biochemical pActivity 4.7
- CYP2C9 (cytochrome P450 family 2 subfamily C member 9): biochemical pActivity 4.8
- CYP1A2 (cytochrome P450 family 1 subfamily A member 2): biochemical pActivity 4.4
- APEX1 (apurinic/apyrimidinic endodeoxyribonuclease 1): biochemical pActivity 4.45
- POLB (DNA polymerase beta): biochemical pActivity 4.5
- CYP2C19 (cytochrome P450 family 2 subfamily C member 19): biochemical pActivity 4.6
- CYP2D6 (cytochrome P450 family 2 subfamily D member 6 (gene/pseudogene)): biochemical pActivity 4.4
- CYP3A4 (cytochrome P450 family 3 subfamily A member 4): biochemical pActivity 4.4
